Organism: Drosophila melanogaster
Source: FlyBase phenotype annotations (phenotypic class, or the anatomical structure affected)

Genes whose perturbation gives this phenotype (3):
- CadN (Cadherin-N): CadN<M19> PMID:21117153
- PlexB (Plexin B): PlexB<KG00878>
- Wnt5 (Wnt oncogene analog 5): Wnt5<400> PMID:21117153

Phenotype: MP1 tract
Tract pioneered by the MP1 neuron in the ventral nerve cord. The MP1 neurons send a bifurcating axon anterior and posterior along two or three segments in a medial fascicle of the longitudinal connectives (Schmid et al., 1999).
Identifier: FBbt:00001644
Synonyms: MP1/dMP2 fascicle
Parent terms: is a thoracic-abdominal pioneer tract
